Organism: Mus musculus
Source: miEAA, GO Annotations indirect mature

microRNAs (15):
mmu-miR-24-3p, mmu-miR-136-5p, mmu-miR-694, mmu-miR-297b-5p, mmu-miR-297a-5p, mmu-miR-34b-5p, mmu-miR-26a-5p, mmu-miR-297c-5p, mmu-miR-340-5p, mmu-miR-181a-5p, mmu-miR-15a-5p, mmu-miR-124-3p, mmu-miR-190a-5p, mmu-miR-7b-5p, mmu-miR-324-3p

microRNA set: alkylglycerophosphoethanolamine phosphodiesterase activity (GO:0047391)
